Organism: Mus musculus
Source: DoRothEA, low-confidence levels D and E
Confidence scale: A (highest, curated) to E (lowest, predicted from motifs or co-expression)

Confidence E, positive mode of regulation (575):
Dhdds, Zbed3, Zfp324, Mrm2, Hspa1b, Lgals2, Dgcr8, Ppif, Afg3l2, Spryd4, Plcd3, Nup214, Pygb, Dlst, Cdc42bpb, Apom, Utp15, Pierce1, Trmt6, Zfp689, Zfp317, Naa60, Twnk, P4ha1, Tmem121b,
Zbtb42, Ykt6, Lrrc47, Mrpl4, Srsf3, Apc2, Pdap1, Mrps16, Supt6, Xkr6, Ddx28, Slc35a4, 1110038F14Rik, Mipep, Zfp740, Ssbp1, Dnajc30, Kmt2d, Rad54l2, Rbm15b, Utp3, Cgas, Eftud2, Tmem222, Cct6b,
Gna11, Txn2, Furin, Fubp3, Pop1, Zdhhc24, Suv39h1, Med29, Tomm40l, Pes1, Rnf26, Cluh, Dnajb12, Plekhd1, Aar2, Pigw, Tgfbrap1, Kmt2b, Dnajb4, Ube2b, Rnf121, Kctd2, Scyl1, Atp6v0a2, Prpsap1,
Ddx54, Gpn2, Mpv17l2, Trmt10c, Fbxw2, Setd1b, Fkbp4, Fam32a, Cfdp1, Zfp84, Glb1, Atg16l2, Rbm3, Mtx1, Slc39a7, Hacl1, Mrps12, Zfp764, Polr1a, Brpf1, Cenpl, Psmg1, Elac2, Rtcb, Mrps28,
Xxylt1, Faf2, Dnajb1, Mrps23, Pitpna, Bap1, Urod, Gon4l, Dag1, Lrpprc, Rnf25, BC048507, Bbs9, Tceal5, Gtf3c2, Nit2, Ramac, Trim26, Fadd, Oxld1, Srpra, Lpcat3, Iah1, Ddx42, Wdr55,
Pcnx3, Ppp2r1a, Phb2, Mrps17, Npc1l1, Fam168b, Cnot12, Znfx1, Abt1, Baiap3, Pde12, Supv3l1, Commd6, mt-Nd5, Vps39, Pmpca, Pole3, Smarca4, Bcl2l2, Ythdf1, Wdr46, Ndufa9, Pgap3, Slc35b2, Steep1,
Wiz, Rnaseh1, Hacl2, Cpsf4, Cd2bp2, Zkscan2, Nudt22, Chpf2, Zc3h4, Hnrnpa0, Mrto4, Cstf2t, Eif4g1, Pym1, Cpsf3, Skap2, Ces2b, Katnbl1, Sec23ip, Lcmt2, Opa3, Vps18, Abcf1, G6pc3, Mgrn1,
Wbp1l, Skor1, Ddb1, Sumo3, Dhx38, Lancl2, Timm22, N4bp1, Cox17, Stard7, Zfp513, Traf7, Klhl11, Nono, Bend3, Lsmem1, Rtl6, Mfn2, Mrps6, Ndst1, Oma1, Snip1, Dhx30, Mybbp1a, Timm17a,
Aimp2, Sec16a, Chaf1b, Commd10, Nol9, Gorasp2, Zfp687, Dhx57, Zfp692, Elk1, Pskh1, Tspyl5, Mul1, Urm1, Psmc2, Polr2a, Ankrd37, Nrg4, Ubn1, Immt, Slc9a8, Idh3b, Ap5s1, B4galt3, Dhx33,
Eif4h, Dnttip1, Zfp78, Atmin, Rtf1, Dnajc5, Thap2, Med9, Wdr81, Ces2a, Zfp408, Gcc1, Med27, Pla2g15, Ikbkg, Mrm3, Szrd1, Atg2a, Akap8, Dhx37, Opn1sw, Zfy2, Msrb1, Sdc4, Adgrl1,
Wdr77, Nfx1, Ambra1, Cnp, Tmem115, Leprot, Zfp446, Cdc123, Zscan25, Vps4a, Tmem129, Pigf, Zbtb39, Rrs1, Dnajc14, Hspa14, Dgcr2, Ripk1, Zdhhc5, H2bc18, Zfp956, Pdhb, Chordc1, Dnase1l1, Dld,
Tbc1d16, Ctdp1, Mrps7, Zzef1, Ocrl, Dnajb6, Zc3h7b, Mad2l1bp, Alg1, Usp22, Dhx8, Tigd5, Hp1bp3, Neurl2, Jmjd8, Pla2g4b, Slc51a, mt-Nd1, Rrp36, Mtor, Jmjd4, Ccdc90b, Kifbp, Rpusd1, Slc35e1,
Slc25a44, Hps6, Cpt2, Tbck, Dazap2, Ces2e, Mon1b, Akt1s1, Zfp763, Hspa1a, Hnrnpul2, Ilf3, Hnrnph3, Ces2g, Trim69, Chd4, Sf3a3, Ddx24, Myd88, Ephb4, Tceal3, Ncbp2as2, Zbtb47, Sco1, Gdpd3,
Pcyt1a, BC003965, Asb8, Cstf1, Ip6k1, Tbl3, Ppp1r8, Rab5c, Fbxo21, Mcrs1, Smim12, Elp6, Ythdf2, Tmem86a, Acad9, D030056L22Rik, Psen2, Sf3b4, Ehd4, Ppm1g, Cnot11, Gorasp1, Polr3a, H1f2, Prcc,
Zswim1, Irak1, 5730455P16Rik, 3110009E18Rik, Niban2, Tbc1d19, Nr4a2, Ddx19a, Tinf2, Cbx6, Clp1, Atp5pb, Gkap1, Klrg1, Casp1, Usp5, Zfp553, Slc25a3, Cldnd1, Ankrd11, Klf13, Cenpb, Pcsk7, Rptor, Kdm3b,
Ifrd1, Nip7, Umps, Atxn1l, H2bc14, Gtf3c4, Arhgap1, Rnf40, Arhgap35, Ccdc51, Il13, Gdap2, Ahdc1, Idh3g, Hsp90aa1, Acot3, Cfap263, Eif4a2, Bet1l, Parl, B3galt6, Ccdc71, Ces2c, Phldb1, Eprs1,
Hmgxb3, Vps11, Dnajc11, Tpt1, Oxsm, Polr2b, Zfp764l1, Chrm4, Nme9, Ndufs3, Gpr107, Uck2, Cs, Fgfbp3, Znhit2, Eid2, Timm23, Smco4, Wdr74, Mocs3, Ubc, Slc5a3, Ddx19b, Tmem186, Nf2,
Nop9, Pex11b, Tssk4, Csl, Rad52, Tceal6, Fbxl18, Fgf17, Tfip11, Chmp6, Zfy1, Ciapin1, D17H6S53E, Alkbh2, Ptges2, Rexo1, Cacybp, Ccny, Scap, Nhsl3, Oxa1l, Ints14, Spsb2, Slc23a3, Keap1,
Chchd7, Srr, Dok7, Hccs, Eif6, Rnf31, Acot5, Hmgb3, Pigs, Sgpp2, Grin2c, Masp2, Pfas, Kbtbd4, Hdhd5, Kif13b, Acot2, Slc31a1, Mrpl15, Slc35a2, Stoml2, Zfp142, Ubiad1, Ints5, Poldip2,
Ctnnbip1, Supt16, Fen1, Cuedc1, Apeh, Morc3, Borcs5, Triobp, Ptges3, Sh3bp4, Zbtb24, Dut, Psmd7, Acot1, Chd8, Zmiz1, Dmac2l, Atp5f1a, Pts, Nfic, Rsph4a, Iftap, Mthfr, D5Ertd579e, Gucd1,
Grb2, Ap3d1, Plagl2, Ces2f, Psmd3, Atp6v1d, Acvr1b, Prkag1, Tom1l2, Apex1, Prpf8, Coa7, Dda1, Selenon, Trub2, Creld1, Arfgap2, Pcgf6, Tnpo2, Ccar2, Ubox5, Ccnj, Gspt2, Ipo9, Hsp90ab1,
Rpusd2, Polr3h, Slc38a7, Dynll1, Sin3a, 2210016L21Rik, Hnrnpul1, Rnf216, Hmox2, Tada2b, Mief1, Dhrs7b, Mief2, Smpd1, Psmd2, Trmo, Qrich1, Mrps11, Zfp512b, Zfp287, Psmc1, Cdc42ep4, Dab2ip, Slc39a1, H2bc21,
Vip, Dnaja1, Prdm11, Atrn, Rps6kl1, Acr, Nploc4, Atp6v0d1, Ly6g5b, Tcf25, Fpgs, Asb13, Pnrc2, H6pd, Mrpl2, Tmem127, Suox, Pheta2, BC004004, Pofut1, Usp19, Styxl1, Aph1a, Arf3, Dolk

Transcription factor: Zfp629 (zinc finger protein 629)
